# adult hypophosphatasia

Organism: Homo sapiens
Source: GenCC gene-disease validity submissions

Genes (1):
- ALPL (alkaline phosphatase, biomineralization associated): strong (autosomal dominant, Labcorp Genetics (formerly Invitae)) PMID:10872988 PMID:11479741; supportive (autosomal dominant, Orphanet) PMID:10737975 PMID:17916236

Identifier: MONDO:0007798
